Organism: Homo sapiens
Source: Rat Genome Database Pathway Ontology annotations
Evidence codes: ISO sequence orthology; TAS traceable author statement

Genes annotated directly (21):
- ACTB (actin beta): TAS PMID:20624897
- ACTG1 (actin gamma 1): TAS PMID:20624897
- ADGRV1 (adhesion G protein-coupled receptor V1): TAS PMID:20624897
- CDH23 (cadherin related 23): TAS PMID:19804752; TAS PMID:22177415
- ESPN (espin): TAS PMID:19804752; TAS PMID:20624897
- MYO15A (myosin XVA): TAS PMID:19804752
- MYO1C (myosin IC): TAS PMID:19804752
- MYO3A (myosin IIIA): TAS PMID:19804752
- MYO6 (myosin VI): TAS PMID:20624897; TAS PMID:22715884
- MYO7A (myosin VIIA): TAS PMID:19804752; TAS PMID:22177415
- OTOF (otoferlin): TAS PMID:22715884
- PCDH15 (protocadherin related 15): TAS PMID:19804752; TAS PMID:22177415
- PLS1 (plastin 1): TAS PMID:20624897
- PLS3 (plastin 3): TAS PMID:20624897
- POTEI (POTE ankyrin domain family member I): ISO PMID:20624897
- PTPRQ (protein tyrosine phosphatase receptor type Q): TAS PMID:20624897
- SLC17A8 (solute carrier family 17 member 8): TAS PMID:22715884
- USH1C (USH1 protein network component harmonin): TAS PMID:19804752; TAS PMID:22177415
- USH1G (USH1 protein network component sans): TAS PMID:22177415
- USH2A (usherin): TAS PMID:20624897
- WHRN (whirlin): TAS PMID:19804752

Pathway: auditory mechanotransduction pathway
The auditory mechanotransduction pathway converts mechanical stimuli into electrical signaling that are processed by the brain and account for the perception of sound, gravity and movement. The inner ear contains the cochlea and the vestibule responsible for sound and movement mechanotransduction, respectively. The auditory mechanotransduction primarily depicts the sound generated responses by the hair cells in the organ of Corti.
Identifier: PW:0001503
Parent terms: is a mechanotransduction pathway; is a sensory system signaling pathway
